CHC1 (Saccharomyces cerevisiae): relations recorded in curated interaction databases

CHC1 interacts with ABP1 (IntAct/BioGRID) [PMID 11805837, 15992543]; ARF1 (IntAct) [PMID 11805837]; ATG12 (IntAct) [PMID 11805837]; CCT8 (IntAct) [PMID 16429126]; CMD1 (IntAct) [PMID 11805837, 16429126]; DMC1 (IntAct) [PMID 11805837]; ENT1 (BioGRID) [PMID 10449404, 12529323, 14704157, 15992543]; ENT2 (BioGRID) [PMID 14704157, 15992543]; FAS1 (IntAct) [PMID 16429126]; GGA1 (BioGRID) [PMID 11408593, 11689690]; GGA2 (IntAct/BioGRID) [PMID 11408593, 11689690, 11805826, 16429126, 22457357]; MDH2 (IntAct) [PMID 11805837]; MUS81 (IntAct) [PMID 11805837]; OCA2 (IntAct) [PMID 11805837]; PEX12 (IntAct) [PMID 11805837]; RNR3 (IntAct) [PMID 11805837]; RPL28 (IntAct) [PMID 16429126]; RPL35A (IntAct) [PMID 16429126]; RPL38 (IntAct) [PMID 16429126]; RPN1 (IntAct) [PMID 16429126]; SKP2 (IntAct) [PMID 11805837]; SLA2 (IntAct/BioGRID) [PMID 12181333, 15992543, 16429126, 18467557]; SPC24 (IntAct) [PMID 11805837]; SSA1 (IntAct/BioGRID) [PMID 19536198, 23217712]; SSA2 (IntAct) [PMID 16429126, 19536198].
CHC1 interacts with TAF5 (IntAct/BioGRID) [PMID 21734642]; TAF9 (IntAct/BioGRID) [PMID 21734642]; TIF1 (IntAct) [PMID 16429126]; TOM1 (BioGRID) [PMID 27552055]; VPS8 (IntAct) [PMID 11805837].